Gene list: Agranulocytosis
Species: Homo sapiens
Database: Harmonizome dataset DISEASES Text-mining Gene-Disease Association Evidence Scores 2025
Set type: disease
Association: gene-disease associations from automated text-mining of biomedical literature
Measurement: association by text-mining

Genes (1659):
CSF3, GPT, CSF2, ERBB2, CD4, CSF3R, UGT1A7, UGT1A1, CD8A, UGT1A8, UGT1A4, UGT1A10, CRP, UGT1A6, CD34, CD19, IL6, CYP3A4, ELANE, HAX1, ALB, CD274, FLT3, BTK, EGFR,
TNF, IFNG, TP53, KIT, IL2, SLC37A4, IFNA1, IL3, CDK4, FCGR3B, FCGR3A, CD38, EPO, IL1B, DPYD, MTOR, PIK3CA, CTLA4, BCL2, IL10, THPO, CD33, SBDS, PIK3CD, CXCL8,
ABL1, GFI1, MPO, AKT1, KRAS, PARP1, PIK3CG, G6PC3, NCAM1, TNFRSF8, IFNA2, PIK3CB, GPT2, BRAF, IL1A, PTPRC, PDCD1, JAK2, KDR, IL17A, ITGAM, JAGN1, CD22, STAT3, ALK,
RUNX1, ABCB1, JAK1, TPMT, CD52, CXCR4, LOC102723407, CD5, TACSTD2, ESR1, ASXL1, BRCA1, PPIG, TYMS, CD28, VPS13B, ASPG, IL15, IFNA17, BCR, IL4, SLC35A2, WAS, HDAC9, NPM1,
IFNA5, IFNA6, UGT1A9, GATA2, IFNA7, IFNA4, IFNA10, IFNA14, IFNA21, IFNA16, ITGB2, IFNA8, IFNA13, CEL, F3, MCL1, MYC, PGR, SRP54, TNFRSF9, FLT1, SYK, TET2, NRAS, MPL,
JAK3, BCL2L1, TGFB1, CD7, KLK3, CXCL12, B3GAT1, PDGFRB, PSMA7, F2, CYP2C19, NUDT15, ABCG2, RET, CD177, FOXP3, FUT4, BRCA2, CD79B, IL3RA, IDH1, CCL2, CD40LG, SRC, ATM,
CYP3A5, CD27, B2M, PTEN, CYP2D6, CDK6, CXCR2, TLR4, VPS45, CD80, PIK3C3, STAT5B, PRF1, CCND1, ATP4A, DNMT3A, ATP12A, CYP1A2, LTF, MME, KITLG, IL7, CDKN2A, CD2, TNFSF13B,
CEP70, UGT2B7, PRTN3, MYD88, CD40, PDGFRA, IFNB1, CLEC7A, CYP2C8, IDH2, CEACAM5, CYP2C9, CCL3, ANPEP, SELL, CXCL10, USB1, NFKB1, IL18, SLCO1B1, CXCL1, FASLG, FCGR1A, TYK2, CRBN,
UGT2B10, TLR2, ITPA, ITGAX, CEBPA, CD86, UGT2B15, CASP3, UGT1A3, PDCD1LG2, CYP19A1, UGT2A3, INS, UGT2A2, UGT2B28, UGT2B11, UGT1A5, TYMP, EGF, HLA-B, CSF1R, ACKR1, MDM2, AP3B1, ABCC2,
STAT1, HLA-A, UGT2B17, HP, UGT2B4, SRSF2, CD247, ICAM1, CDA, CD79A, IKZF1, CAMP, MET, CHEK1, PIK3C2A, TLR9, SLAMF7, TOP1, CARD9, IL5, DHFR2, FLT3LG, DHFR, CD47, PARP2,
BCL6, ERBB3, ROS1, AURKA, ERCC1, IL11, STAT5A, ETV6, GZMB, CTSG, ACE, MGMT, CSF1, GPRC5D, MYOM2, GATA1, LCK, CKM, CKMT2, CKMT1B, CKB, FCGR2A, FGFR1, CCL5, HAVCR2,
IGF1R, U2AF1, BAX, TNFRSF17, EZH2, AR, HIF1A, CDK9, CYCS, SDC1, IL13, FLT4, IL22, DNAJC21, ZAP70, SPI1, HSP90AB1, DOCK8, ITGAL, HTR2A, HSP90AA1, ANXA5, LRBA, CCL4, NTRK1,
SLCO1B3, ITK, IL7R, LYN, AK2, DCK, BCL2L11, LAG3, C3, CD276, AURKB, PLCG2, PTPN11, SLAMF1, MATK, ERBB4, CYBB, WT1, XPO1, FOLH1, ADA2, LYST, BCL2L2, PALB2, FGF7,
KLRK1, CHEK2, ADA, MMP9, CYP2B6, WEE1, PXDNL, PXDN, CEACAM8, H3-3B, TLR7, PLK1, H3-5, H3-4, PAX5, H3C13, GFI1B, H3C12, CTNNB1, ITGA2B, DNMT1, GAPDH, CXCL2, GINS2, ACTB,
CALR, CCR7, TFRC, CAGE1, JUN, CLPB, CDK2, RAG1, FN1, TNFRSF4, PECAM1, IL1R1, PMAIP1, IL2RA, CR2, TNFRSF13B, CD44, XIAP, MTHFR, CXCL9, IDO1, CD68, ZRSR2, SAMD9, ABCC1,
SLC29A1, ACE2, CEBPE, MUC1, HGF, SELP, ICOS, UNC13D, CDK1, CLEC12A, IGF1, TOP1MT, CASP8, KMT2A, TEK, MAPK3, IKZF3, BIRC5, RPS19, IL17F, RAD51, HLA-DRB1, RARA, IL6R, CARD11,
FANCA, VCAM1, DNTT, AXL, FGF2, MAP2K1, FCGR2B, GSTP1, IFNL3, IL17RA, SIRPA, CXCR1, NOTCH1, CASP9, SELE, CCR2, CCNL2, ANKRD26, PGF, CLEC6A, CD55, CD59, CD69, CCR5, HAMP,
XRCC1, IL9, ARG1, AFP, TLR3, NCF1, SRP72, TNFRSF1A, SAMD9L, FAS, IL1RN, RPS14, FGF3, FGF4, CD1D, FGF18, FGF6, PTGS2, IRAK4, TERT, VWF, NLRP3, FGF20, ITGAE, SETBP1,
FGF16, FGF22, POMC, IL2RG, ERCC2, FGF17, FGF5, ERVW-1, FGF10, DDX41, NECTIN4, TNFRSF10A, FGF9, FGF8, LAMTOR2, FOLR1, FCGRT, CYP51A1, CASP1, ORM2, CD70, CP, RAG2, RAC2, CD163,
ABCC4, IRF4, SST, BRD4, CD1C, ERV3-1, HLA-DQB1, ERVFRD-1, CD37, CDKN1A, CXCL5, RUNX1T1, HDAC1, EIF6, HTR2C, TNFSF11, ORM1, B3GAT2, TIGIT, STX11, IFNAR1, COL18A1, STXBP2, TG, RAD51C,
TLR8, CYP2A6, PGM3, CTAG1B, TBCE, NCF4, PRKDC, MBL2, GART, LAMP1, VEGFB, STAG2, FCRL5, ATR, SPN, CDC42, CYBA, NF1, HDAC6, NOD2, STK4, RAF1, RAB27A, RPS6KB1, VEGFD,
MSLN, RPL35A, CDH1, HSPA5, FGFR2, PTX3, G6PD, MYCN, CRH, KDM1A, TK2, TNFRSF13C, NFKBIA, PADI4, C5AR1, DHODH, CD1B, CDK7, HMGB1, MLH1, TCHP, CTRL, IRF8, CXCL13, ANGPT2,
HDAC2, PF4, CXCR3, SLC28A3, BCL2A1, MX1, DNAH8, CD1A, CD24, TLR1, HLA-C, ITGB3, DKC1, EML4, CCL17, FGFR3, NCF2, CREBBP, MDM4, KLRC1, SOCS3, AZU1, CD1E, H6PD, MECOM,
TLR5, COLEC10, GUSB, EIF4EBP1, LCN2, CCL20, SH2D1A, UMPS, RPL11, CTSB, CD58, IRAK1, PLG, VEGFC, TNFRSF10B, TRAF6, PIGA, PROM1, GATA3, EP300, RPL5, CD48, SLC47A1, IRF3, TNFSF10,
NPPB, BPI, MEFV, CD209, TPO, CYP17A1, TBX21, MLLT3, GP1BA, SLC19A1, STAT6, IL33, GSTM1, GNRH1, GSK3B, CDK12, DRD2, ARG2, CTSC, KMT2D, HRAS, KLRD1, CGAS, TOP2A, REL,
TIRAP, CISH, NCR1, DIABLO, CCND3, STAT2, MMP2, FANCC, HSPA4, PIK3R1, CDKN1B, MYB, THBD, PSTPIP1, SLC44A2, STUB1, DNAJC19, CHGA, FKBP1A, IDO2, EPCAM, SLFN11, EIF2AK3, IL12RB1, RRM1,
PMEL, SCARB1, MAPRE2, ARID1A, MYH11, TGFA, MSH6, STAT4, TIA1, AIRE, TCL1A, IFNGR1, MAOB, SLC28A1, GYPA, IMPDH2, TRIM21, CCL11, FANCD2, CCNE1, ENO2, RAD50, IKBKG, PRL, KIF11,
CD36, SCARB2, HDAC11, MSH2, H2AX, CCRL2, DEFB4A, CXCR5, TNFAIP3, SLC47A2, XRCC3, ATRX, ANGPT1, CCR1, SERPINA1, CXCL11, HTR1A, EWSR1, WIPF1, VAV1, PARP3, NT5E, CD74, CCR6, EPOR,
RPS26, CCL22, SIRT1, AVP, MAGEA3, TMPRSS2, MAGT1, MAOA, RB1, BCL10, SAA2, TP53BP1, EFL1, CD3E, HPS4, CCNA2, RHOA, SAA1, RAD51D, TINF2, CLEC4E, LTA, CREM, BCHE, HRH4,
ITGA4, AICDA, ANXA1, CD46, MAF, SYP, PHF6, RPS24, RTEL1, HCK, THY1, CX3CR1, REN, CYP27A1, HDAC3, CDKN2B, CES1, COMT, MT1E, CR1, MVK, TTR, AURKC, NKTR, PPARG,
SLC22A16, CCNA1, HMOX1, IL10RA, FOS, CD200, IRF7, FER, FOXO3, SLC39A6, LMO2, SOCS1, SLC22A1, TOP2B, IL15RA, GINS1, WDR18, TCL1B, CCNB1, SMAD4, STK11, CALCR, XDH, BLNK, CLDN18,
PMS2, VKORC1, TNFSF9, ATP7A, BLOC1S6, BRD2, ENG, NTRK3, KCNH2, VIM, SLC22A8, TREM1, KIF5B, SPARC, SELPLG, SEC61A1, EPHA2, SHH, CD63, SERPINE1, GPX3, CD99, TACR1, FCER1G, HPRT1,
NOP10, ENTPD1, IFIH1, THBS1, HRH2, E2F1, PLEK, CES2, TLR6, LEP, PIGW, LBP, NLRC4, DDX53, HOXA9, CTSS, IL31, RPS17, AGT, GPX2, NHP2, HPS3, FOXO1, SH2B3, BCORL1,
PLEK2, GPX7, SPP1, PPBP, CCL19, BRD3, PF4V1, CASP10, NCR3, BIRC3, PCNA, FYN, MALT1, BLOC1S3, NR3C1, SLC35C1, TYR, CSNK1A1, NHEJ1, TIFAB, GPX5, NUP98, GPX6, MB, FANCG,
HBB, GPX8, TSC2, DLL3, MAPK8IP2, CFLAR, CDC25C, FPR1, BMX, ELN, DCLRE1C, LEF1, LIG4, G6PC2, H2BC21, GRB2, CADM1, IFNL1, HSH2D, LYZ, BRDT, AOC3, FOXM1, CA9, HPS6,
DNMT3B, CLEC4D, INSR, KNG1, TAC1, TCF3, C4A, SRP68, CALM3, APAF1, PNP, HRH1, NR1I2, SLC22A2, ITIH4, MMP8, KDM6A, SLCO1A2, DEFB1, PPM1D, PTK2, CSNK1E, RPS10, MEIS1, UBAC1,
CYP2E1, LOX, MRC1, PI3, BDNF, GNLY, CRLF2, EIF4E, NRP1, CDKN3, CALML5, DPP4, CD99L2, NOD1, TSR2, HPS5, ADAMTS13, HRK, RELA, ITGA2, CALML6, CALML4, IFNAR2, P2RY12, TBK1,
IKBKB, CALML3, PRDM1, OSM, HLA-E, FOLR2, FCN3, HSPB3, CBL, IL17RC, SOX2, IL4R, NAAA, FANCL, IGF2, CD83, IL2RB, KRT7, BCL11A, HMGCR, NQO1, SSTR2, CCR3, HTRA2, AAK1,
CCR4, ABCC5, DEFB103A, EIF2AK2, NOTCH2, SLC2A1, TNFRSF18, HLA-G, DOT1L, XRCC6, EVPL, CD81, BARD1, BECN1, NGF, MMP3, RTN4IP1, GCG, MASP2, CPLANE1, CSF2RA, PTH, SLC28A2, SMARCD2, CCND2,
TSHR, FCN1, RHD, P2RY1, FPR2, NELFCD, PSMB9, KAT2B, WDR1, CYP1A1, ANXA8, AGL, FANCB, GLB1, EDN1, PRKCB, ERCC6L2, MMUT, PLAT, KRT20, SMARCA4, ITGB1, AHR, WRAP53, MYH14,
MTR, AP3D1, ABCC3, EGR1, FADD, DNM2, CFP, PCSK5, CREB1, HNF4A, LCLAT1, HPGDS, TNFRSF11B, CEBPB, DTNBP1, CCL7, LGALS9, TAL1, BBC3, MAPK8IP1, IL23A, SLC29A2, IL10RB, ACP5, CARMIL2,
TXN, NRG1, IFNGR2, AKR1C3, TAMM41, CCL21, SSX2, LY96, FIP1L1, IL6ST, NCOR2, STIM1, SERPINC1, CORO1A, AGK, NPTXR, GP9, CD226, BTLA, HDAC4, APOE, TRAF3, KLRC2, TNNI3, FBXW7,
MAPK1, KRT5, ROR1, GPNMB, C5, RTL10, DIAPH1, IRF9, HDAC8, ICAM2, FGFR4, XBP1, NUP214, TIMP1, ISG15, TTC7A, TNFSF4, NFE2L2, AKT2, SERAC1, HLA-DQA1, NFKB2, IZUMO1R, FXN, ACKR2,
CDH5, RAB11B, TCIRG1, PARG, SNAI1, RELB, FGF13, CNDP2, ASS1, MAGEA4, ATG5, IL17C, AREG, CTRB2, RPTOR, IRF1, CTRB1, IL19, SLX4, NCR2, GZMA, H2AC18, BIK, MIF, WASL,
F8, PVR, CCDC6, NTRK2, PSMB8, MMAA, TSLP, PDPN, POU5F1, UNC93B1, MSN, HDAC10, TXK, SLCO6A1, SETD2, XRCC5, PRAME, ADORA2A, FANCF, CBFB, GFM1, CBR3, EPAS1, CFL1, TK1,
ADAM17, NAT2, IL23R, PBX1, IGFBP3, FOLR3, H2AC20, DKKL1, GRP, ENOSF1, KAT2A, PTGS1, PRMT5, PLCG1, ORAI1, CCNT1, GLI1, RNASEH2A, SERPING1, GADD45A, SSB, SMAD2, RUNX2, IFNLR1, C3AR1,
ALPP, ALPI, GSTA1, ARRB2, FERMT3, MAPK8, SLC5A2, CD207, RICTOR, RTN4R, NQO2, NEDD8, CASP7, CHUK, PKM, CIITA, SRGN, HCLS1, IL1RAP, MICB, TNFRSF25, CDC25A, FANCE, CSF2RB, CFTR,
CD244, RASA4, CD101, ADM, FPGS, NOS3, PLK3, MCM4, KEAP1, IL25, FANCM, CLEC4C, BAK1, DICER1, BCL2L10, MRTFA, DYNC1I2, TCN2, AFF1, H4C6, NOS2, TRIM32, SERPINB1, SMO, SIGLEC1,
CDK5, FANCI, BLK, MPEG1, CEACAM1, H4C7, POLE, BSG, SRP19, CCK, ARRB1, CENPE, AOX1, IL21R, MST1R, RORC, SOX11, MLLT1, CRKL, ZNF341, CST3, MOG, APP, SLC44A4, TNFRSF1B,
PLK2, UBA1, ZFPM1, CAV1, SMARCB1, LGALS9C, PDE4A, CD248, IMPDH1, BGLAP, RPS6, TGFBR2, SLC5A10, CFL2, LGALS9B, TWIST1, C1S, FOXN1, RIPK1, ACO1, IRS1, DCTD, PTCH1, LRP4, FYB1,
BIRC2, RAD51B, AIM2, BOK, RCOR1, MRE11, ARPC1B, JAG1, KIR2DL1, HAVCR1, ULK1, ATP7B, MMADHC, F7, CYP1B1, IRF5, GDF15, SLC5A5, PTPN22, CUX1, IL16, C4B, DRD3, BMI1, PACSIN2,
LIF, ALDH1A1, COMMD3-BMI1, RECQL4, RPL26, PIK3R2, CD9, AGER, KLF1, BHLHE22, ATG7, HSPD1, LAMP2, LTB4R, KMT2C, MAGEA1, PTPRN, RAD21, RPL31, TUBB, FURIN, GSR, CTC1, ESR2, POTEF,
CUBN, MLLT10, ACHE, CDKN2C, CX3CL1, SULT2A1, SLC22A7, LOC102723996, ALPG, S100A12, MAPT, LGALS3, MYSM1, AKT3, DEK, RASSF1, TUBB3, PRKACB, CAMLG, PRKACA, MMP1, KCNN3, IL13RA2, FCN2, PRKACG,
TNFRSF14, RUNX3, NCOA4, KLF4, SAMHD1, ATIC, CCNH, MAD2L2, GDNF, PLAU, EDNRA, SHC1, REG3A, NAALADL1, PRKCD, EOMES, CXCL3, DOCK2, EREG, TBL1X, GP6, ALPL, NOTCH3, SLC34A2, TRNT1,
EEF2, LRTOMT, GAST, GPC3, PML, CLU, SOS1, SOD1, MEN1, HBE1, GGH, IMMT, IGLL1, RRM2, RPS29, SEPTIN3, HBEGF, AKR1C1, SMARCAL1, SLPI, ABCB11, HFE, RASGRP1, AKT1S1, MTRR,
SMAD9, PLK4, CUL4A, NAMPT, HPS1, FAT1, STX19, HTR2B, RPS6KA1, CARD14, GSDMD, NKX2-1, FGF1, ABCB7, KRT19, PIK3R5, SLC22A6, ABCE1, LMNA, ARAF, ERCC4, LCP2, SMAD3, CYP4F2, MYH9,
AP3S1, TMEM70, TGFB2, FGR, BRIP1, MAPK14, APOH, CDH17, DPYS, VPS13A, CDH2, MASP1, RAD54L, HCST, SLC31A1, CCL8, GFAP, TYRP1, AMBP, MUC16, BMP2K, ICAM3, SLC35A1, SRPRA, DKK1,
TACC3, SIGLEC9, CDKN2D, TNK2, TWIST2, DAXX, CD6, TDP1, NPPA, KRT18, POLE2, TMC8, ZEB1, CPA3, AGO2, IL36RN, CIB1, RPS15, NANOG, DDX3X, FGA, PDGFB, RGMA, CRYZ, PRSS57,
APCS, CCR9, VASP, VDAC1, LMBRD1, STING1, MS4A1, TFR2, SQSTM1, PPIA, TIMM50, SOD2, ACO2, SMPD1, TOR1A, FCER2, EXOC6B, ZBTB16, ICOSLG, DUOX1, FUS, TPM3, TGM2, PGM1, LPO,
PROK2, PTK7, RPS6KB2, CTPS1, CDX2, YAP1, CRLS1, DAPK1, RDX, KAT6A, KIR3DL1, GPX4, TCN1, TGFBR1, CLDN1, LCP1, SUZ12, CCNT2, KIR2DL3, PROCR, KLRG1, GP1BB, ACR, CHIT1, S1PR1,
STARD9, RPL15, ABCC10, VSIR, PTHLH, C5AR2, FBXL4, ADIPOQ, PTMA, ZNF77, ITGAD, PARN, SIRT2, PRKCA, RFXANK, APEX1, OPA3, VTN, VIP, NR1I3, IL21, LDLR, HOXB8, PNPLA8, CCNE2,
STMN1, PCSK7, SLC11A2, POLD1, RABIF, LLGL2, LRP1, SLITRK6, IL12RB2, NECTIN1, DDB1, ADAM10, TOX, NLRP1, GUCY2C, PPARGC1A, LIG3, CEACAM6, ZNF274, HTN3, RARG, MATN3, F2R, BAALC, PAXIP1,
RBM8A, CDC45, NAPSA, CDC7, TYROBP, FEN1, INPP5D, PARL, ALCAM, GZMM, PIM2, TTK, IFNW1, CTSD, IL36R, STEAP1, IGFBP2, SLC6A3, ATAD1, ENO1, N4BP2L2, IL18BP, SRPRB, VPS13D, IL24,
TNKS, OPRM1, BAD, CLEC1B, RNASE3, GYPC, UPB1, MERTK, LPIN2, DUSP22, GLIS2, ATF6, MARK3, MRPS7, DNASE1, BUB1B, CD3G, TOPBP1, OCLN, TPX2, BACH2, IL26, PLAUR, RASA1, APOA1,
CTTN, SSTR5, SLC25A38, MBP, ESCO1, VTCN1, CBR1, FMO3, PCSK9, NFE2, ABCG1, DLL4, GLS2, DUSP1, CMA1, NFATC1, BANF1, GAD2, UCK2, STIL, IFNL2, BMF, ERCC6, DEFA1B, NBAS,
MOCOS, PDGFA, DDIT3, SOS2, IGLL5, DUOX2, TIMP2, ABL2, DEFB4B, PRPF8, WNT5A, ADK, GC, ATRIP, SNAI2, AIF1, TTN, BMP4, CCL1, OPRD1, UNG, POLR2A, EEF1A1, SUCO, OR4D6,
TYRO3, POLB, JAG2, ULBP2, INCENP, NCOR1, EEF1A2, SDHB, PPP6R3
